Eucratoscelus constrictus: curated Gene Ontology annotations
Source: UniProt-GOA
Evidence codes: EXP inferred from experiment

extracellular region (cellular component, GO:0005576)
- P0DQO6 (Lambda-theraphotoxin-Ec2b): located in, EXP PMID:21447641
- P0DQO7 (Lambda-theraphotoxin-Ec2c): located in, EXP PMID:21447641
- P0DQO5 (Lambda-theraphotoxin-Ec2a): located in, EXP PMID:21447641
